GO term: regulation of protein sumoylation
Species: Homo sapiens
Database: Gene Ontology annotations
Description: Any process that modulates the frequency, rate or extent of the addition of SUMO groups to a protein.
Identifier: GO:0033233
Synonyms: regulation of sumoylation
Parent terms: is a regulation of protein modification by small protein conjugation or removal
Regulates: regulates protein sumoylation
Child terms with annotated genes: negative regulation of protein sumoylation (8); positive regulation of protein sumoylation (13)
Aspect: biological process
Evidence codes: IDA direct assay

Genes annotated directly (1):
- EGR1 (early growth response 1): involved in, IDA PMID:19057511

Further genes annotated to more specific terms (20):
- ARNT (aryl hydrocarbon receptor nuclear translocator)
- CAPN3 (calpain 3)
- CDKN2A (cyclin dependent kinase inhibitor 2A)
- CTNNB1 (catenin beta 1)
- FSCB (fibrous sheath CABYR binding protein)
- GNL3 (G protein nucleolar 3)
- GNL3L (G protein nucleolar 3 like)
- HDAC4 (histone deacetylase 4)
- MAGEA2 (MAGE family member A2)
- MUL1 (mitochondrial E3 ubiquitin protein ligase 1)
- PARK7 (Parkinsonism associated deglycase)
- PIAS1 (protein inhibitor of activated STAT 1)
- PIAS3 (protein inhibitor of activated STAT 3)
- PIAS4 (protein inhibitor of activated STAT 4)
- RASD2 (RASD family member 2)
- RELA (RELA proto-oncogene, NF-kB subunit)
- RWDD3 (RWD domain containing 3)
- SAE1 (SUMO1 activating enzyme subunit 1)
- TOLLIP (toll interacting protein)
- UBA2 (ubiquitin like modifier activating enzyme 2)
